Transcription factor: HHEX (hematopoietically expressed homeobox)
Species: Homo sapiens
Database: ChEA3 tissue library, hematopoietic
Content: genes co-expressed with the factor in samples of this tissue

Co-expressed genes (300):
SPNS2 MBOAT7 GRIK5 GNA15 YWHAEP4 CYCSP49 KB-1396H2.2 BRDTP1 CPXM1 WDR86 TPT1 ATXN7L3 MTCO1P48 LENG8 ARMC7 POM121 RNF44 SF1 PTCHD3P2 TRBV27 FBRS RP11-488L18.4 CHPF2 CCDC188 MT1XP1
SMIM17 RPS24 C1QTNF12 ETS2 KCNAB2 PLXND1 H1-10 MTX2 MYO15B PIEZO1 PPAN-P2RY11 PNPLA2 AC093162.5 RPS4X RPL26 SPATA8 IGHD2-2 RPL39 MAPK8IP3 PTK7 SYNGAP1 NOP53 KRT17P2 TLE5 TNRC18
ELF4 GS1-531I17.3 RPS2P5 ANAPC2 ARHGAP4 HNRNPL GRK2 RPL10A IGHD2-8 DDX39B PPP6R1 CICP14 KLF13 RHPN1 RPL11 ARHGEF2 SPN MTA1 TBC1D9B RALY PBXIP1 RPS8 RP3-431A14.4 CD99 SUN2
RIN3 TGOLN2 ZDHHC8 VIM RASAL3 HDAC10 DNAJC1 PURB KDM5C P2RY4 ITPRID2 RPL22 KRT17P6 AKT1 CIC MAFK LRCH4 PBX2 RALGDS ZNF598 BAHCC1 CIRBP RPL23AP42 APH1A MLLT6
ZNF219 SNRNP70 ZNF768 STK26 MCL1 SERTAD2 HOXB3 NAPRT RP4-816N1.8 ARID5A PLEKHM2 ACIN1 DLST PKN1 MGAT4B ZYX UBE2E1 ACTR1B DCAF15 NRROS SLC20A1P3 TMEM123 CSRNP1 RNF220 DDX17
IER2 ATXN2L TMEM164 UBALD1 RP11-514O12.4 LSM14B ARHGEF1 COL4A5 INPPL1 EEF2 MACROH2A1 DGKZ STMN3 SRRM2 IGHD3-10 RP1-281H8.3 RPA4 SLC25A36 TSC22D4 CLCN7 ARHGAP11B PPM1F GRIFIN NACA ATXN1L
TRBV7-6 ATP6AP1 FMNL1 SLC25A29 DLG4 PKD1P1 RASGRP2 NPEPL1 BRD2 ANXA1 ESYT2 NUFIP2 IPPKP1 ADGRE5 CTC-281F24.5 USP20 EIF4H KLF16 HNRNPUL1 ARHGDIA RAB5C UNC13D ARHGEF17 RPL10 IGKV1-22
TMEM259 ARHGAP30 C1orf159 MAPKAPK2 ACAP3 SF3A2 OR2C3 ADD1 RPL12 TMC8 SEPTIN6 UBQLN1 ZNF316 ARL8A ERF PRRC2A RAB35 LIMD2 BTF3 ZNF512B RP11-1212A22.1 MSN E4F1 RPL32 RELA
FOSL2 FAM78A ATF3 SMARCD1 NTNG2 TBKBP1 ZNF865 ATG16L2 KDM2A PER1 HNRNPA0 NKX2-3 SSH3 FURIN MAP7D1 MEGF6 RPL37 MXD4 RP11-19P22.10 SLC17A9 RPL18 AKAP17A KLF6 SRSF5 CCNL1
CSNK1G2 TELO2 SLC75A1 AC000078.5 SFPQ RUNX1 RPL7A SSBP4 RP11-958N24.1 RPL17 RPS12 PLCB2 CLASRP EWSR1 DNM1P32 RPL6 CPSF7 INPP5D FBXL19 PRR14 BCR CTDSP2 ALG2 GNAI2 AKIRIN1
DPP7 WASH5P REXO1 CLIP2 GNB1 CAPN1 JUND TRBVB TGFB1 SYTL1 MTND4P13 EPHB6 USP36 GOLGA8N DENND11 H3-3B JUN MEF2D DOCK2 SH3BP1 STAT5B PARP10 U2AF2 PRR12 LTB4R2
TRAV28 GANAB ZXDC C11orf21 DUSP8P1 MIDN GAL3ST2 LUZP1 PIM3 ZMIZ1 PTGER4 RPL24 PRSS57 TRA2B LZTS2 HOXB2 OS9 RPS2 XBP1 USF2 F11R MAN2C1 IFFO2 ARHGAP33 BTBD2
